Pathway: capecitabine pharmacokinetics pathway
Species: Rattus norvegicus
Database: Rat Genome Database Pathway Ontology annotations
Description: The pathway of processing - absorption, distribution, metabolism or elimination - of capecitabine. Genetic variations can result in changes in the availability of the drug.
Identifier: PW:0002132
Parent terms: is a capecitabine drug pathway
Evidence codes: ISO sequence orthology

Genes annotated directly: ISO from SMPDB (5):
Cda, Ces1d, Slc28a1, Tymp, Tyms
